Organism: Schizosaccharomyces pombe
Source: Gene Ontology annotations
Aspect: biological process
Evidence codes: IBA biological aspect of ancestor

Genes annotated directly (1):
- stb3 (DNA-binding transcription factor Stb3): involved in, IBA

Further genes annotated to more specific terms (10):
gpa2 cyr1 git5 pka1 git3 git1 cap1 hsp90 git7 git11

GO term: cellular response to glucose stimulus
Any process that results in a change in state or activity of a cell (in terms of movement, secretion, enzyme production, gene expression, etc.) as a result of a glucose stimulus.
Identifier: GO:0071333
Parent terms: is a intracellular glucose homeostasis; is a response to glucose; is a cellular response to hexose stimulus
Child terms with annotated genes: glucose mediated signaling pathway (10)
